Organism: Mus musculus (genes given as human orthologs)
Source: Harmonizome dataset Allen Brain Atlas Adult Mouse Brain Tissue Gene Expression Profiles
Set type: tissue
Association: gene-tissue associations by differential expression of gene across tissues
Measurement: gene expression by in situ hybridization

High expression (987):
PUS7, PHOX2B, A4GALT, VIT, SNX3, SREBF2, POMGNT2, PANX1, RBMS3, HYPK, ATP9B, FAIM, AZIN2, GAL, COLGALT2, C18orf32, MGAM, BET1, KCNA5, FARSB, MSMO1, EIF1B, USP22, AGTPBP1, PRPH,
ACP1, IFT46, RABAC1, ITGB1, NSDHL, MGAT4A, DPYSL3, MOB4, TLR7, TAGLN2, POGLUT1, LOC100132146, VSX2, CCDC178, DEGS1, PARN, CFDP1, PPT1, C1orf53, SRP14, HTRA1, UBXN11, UHMK1, WIF1, PROS1,
SYNC, TXN, MAPK11, PTOV1, KDM2A, SLC9D1, DHDDS, GYG1, SEC23A, UBFD1, IDH1, GPATCH2L, PLAA, PREPL, SLC18A3, FUNDC1, ZBTB4, BEAN1, SNX32, TAF12, PSMD13, EXOC5, PSMA6, TAAR9, LRP1B,
SCOC, RHOA, LAX1, PPIL1, CSNK1D, FAM234A, ATG4B, DNAJC25, ANXA2, C5AR1, SOX9, ABCC8, UTS2B, AKR1B1, BANF2, UBXN7, MRPL19, ZNF91, LRRC34, SEPTIN1, MAPK3, SLC6A15, LCMT2, DNAJB7, LNPK,
DDX49, FGFR4, MAB21L2, FLOT2, HPRT1, CPEB1, NDUFA7, TAS2R4, DRC10, NSMCE4A, SLC5A7, ATP5MK, NLRP3, CYB5R1, HOXA2, AP1G1, PTDSS1, TMEM87B, AMN1, IZUMO1R, OAT, NTRK3, PSMD12, PNPT1, CACNA2D4,
TSPYL5, NUDT12, NDUFA8, PFKFB3, MSN, MAD1L1, SACK1E, FZR1, GGA2, TMEM43, SLC35F2, METTL26, SLC71A1, TRAPPC4, SLCO6A1, TTLL8, FDFT1, NUDT18, ZDHHC2, MPP1, ATIC, MIER3, PSMD1, HSPB1, PSMF1,
TNS1, SUCLG1, EIF3D, PARG, NDRG2, SLC7A1, DAPK3, ACLY, FIMP1, C2CD2, ANO10, MCTS1, KLHL18, TRIM16, LRRC8E, USP7, CREBRF, PGD, TAGLN3, SEMA6D, ZNF516, CYP51A1, ASCC1, STX2, WDFY2,
FASN, TTC39A, STK38L, LOC728392, ACTR10, SUSD2, LMX1A, ELP3, UTP14A, MMP27, NCAPH2, MAFG, CCNDBP1, RNF215, HDHD3, OR52H1, PGF, CHRNB1, GPER1, CIB4, IPO8, ALG1, CAPNS1, UNC93A, MOV10L1,
RPS27A, ZNF639, TASL, AGBL1, HPS6, PNRC2, NUCB1, ZFTRAF1, POLDIP2, SLC38A12, ENSA, CLYBL, SERPINA3, EIF2S3, CDA, NOP10, GRSF1, ZNF251, HOXB5, OPHN1, CAMTA1, IRAK4, PM20D2, ZC2HC1A, VPS37B,
GNS, COPS3, LAYN, STX7, NPLOC4, MMAA, FAM53C, TSC22D2, SYF2, CFAP69, PLIN2, CPT1A, HAUS1, SLC35E3, NOX3, PCSK4, DBH, YWHAZ, SCG3, RAB22A, PIRT, KCNJ14, HOXC4, COPA, CENPP,
RPL12, LGALS1, ZNF786, GPRASP1, HVCN1, UBA2, CPSF2, SPEN, NCBP2, KLHL25, NEURL3, RPGRIP1L, RPL19, NR1I3, BMPR1B, KIRREL2, PKD1L2, FZD10, TMEM35A, HYAL2, URGCP, LGALS8, UCK1, LEPROT, EMD,
NAE1, CRK, TUBB1, BICD1, FAM217A, CLCN5, CAPRIN1, S1PR3, ACAT1, CLTC, DHX29, MORC3, MVK, TRAF3, TOM1L2, MFSD12, TBX6, SPCS2, RHAG, ALDOA, WFIKKN1, RTRAF, PLD2, CSK, KIF3A,
DRAP1, SCTR, ACADL, PIP4P2, SMIM23, SKP2, EXOG, PDE6D, PACRG, PSEN1, COX7B, WDR77, TRIM26, BMX, RET, ANKS1A, AIF1, COQ6, CORO2A, ADGRF1, H1-8, RPL7A, PFN1, IER3IP1, VPS41,
ATG12, TXNRD3, ZNF827, DMAC2L, SACK1H, NINJ1, LRRIQ4, SQLE, SEMA3D, KIF1A, PPIL6, ZNF688, AXDND1, PSMB6, CDC14A, DYM, PSENEN, VRTN, POLR1C, IKZF2, COL4A2, UBXN10, DYNC1I1, OPN4, ATE1,
PNPLA7, ARL8A, VDAC3, P4HTM, TXNL4B, HADHA, S100A10, TBC1D9B, CHRNA3, NCCRP1, CFAP20, AGO2, LFNG, ARMC6, ALX1, ARF5, GATAD1, ZMYM4, LTN1, C1GALT1C1, GPR171, CHCHD4, SNX6, A2M, LEPROTL1,
SPATC1L, UXT, UPF3A, ZFX, NFATC2IP, CNTRL, IP6K1, ANKRD35, SLC29A4, IQCH, NPFF, CLDND1, GREM2, NUDT11, RHOV, MVD, GPR150, TRMT112, LRRC14, DENND3, C10orf88, CFAP157, PMM1, POFUT2, ORC2,
KRT32, UBQLN4, SDHD, SLC25A46, NAGK, NANOS3, HSPB6, APC2, CLCA4, SGPL1, SNRPD3, NOL10, ARFGEF1, KRT35, USP14, C1orf216, HOXB4, GAB2, BCHE, CST11, MAN1B1, PRDM10, MDC1, ZFYVE9, AOC2,
MORN4, PCSK7, SMS, RLIG1, AFF3, URM1, GPRIN2, TRPV1, RB1CC1, RPL15, TMEM250, GPSM3, TRAPPC11, GALNT15, ETNK2, ABHD8, AKAP6, SUPT3H, GCNT2, CD55, ITFG2, SNX29, CARD19, MTOR, FBXL17,
LRSAM1, PTPN18, CXCL3, HS1BP3, MICOS10, MLLT11, ANKRD6, SC5D, INSIG1, ARL2, AIFM2, ANTKMT, PAX4, PBRM1, SNX22, RNF20, CBFB, RAD50, MIMS1, MYRFL, PCDHA7, ODAD2, MPZ, LOC101928991, CACUL1,
MAP4K2, SYNRG, GIMAP4, FNDC4, PINX1, SKAP1, LRRC8C, SCN9A, ADCYAP1, NME2, ZNF235, VSIG10L, UBE4B, ZFHX4, SLC10A4, MCAM, BCAM, DHX9, SLC35B1, KLKB1, REM1, COP1, C19orf44, PPEF1, MAP2K2,
PLEKHM1, GLT1D1, ATP1B4, PRMT7, EPS8L1, DTNA, ITGA3, TNFSF8, LIFR, SSR2, YIF1A, TSHZ2, MYB, AHDC1, NEURL4, PEX11B, KLHL34, CIBAR1, GREB1L, PAIP2, LAPTM4B, CDC42BPB, RUNX1, PALM3, ZNF750,
RCL1, ADAMTS20, C5orf15, CDC5L, TMPRSS11F, NUP98, RHPN2, WT1, DRC9, NKAIN3, CEP57, CPN2, ZFTA, IDO1, MMUT, HIRA, P2RY14, NUS1, ZSWIM2, COG5, RTCB, RELB, PTPN7, ASB2, RPL23,
TRPV2, TGIF2LX, FAN1, GGNBP2, ATG16L1, AHNAK2, ADAMTS6, APCS, SLC34A1, IGDCC4, NUDCD1, PCBD1, MAGEE2, COG7, ZC3HAV1L, CLASP2, AP2A2, ADAMTSL2, AMPD2, RAB6B, SARAF, CIMAP1A, WDR89, XCL1, SLIT2,
SMIM3, LNPEP, TPD52L2, HOXB2, PPP1R16A, SEC61G, ANXA5, HEXA, EFHD1, ANKRD28, SCML4, TMF1, DDX20, DNAJA1, GSTO1, RHCG, SMARCAL1, EBF2, PTGR2, MED18, FECH, ADGRG4, NOL3, RNF41, UROS,
ARL14EP, TMCO1, CMIP, ACSL3, MAP4K4, FBXO42, ATP6V1G1, OR10C1, SCRIB, TMEM126B, APEH, CALCB, CCDC32, PARVB, IL6, ARMCX5, SEMA4F, SLURP1, CDK5RAP1, PREB, SYN3, PRMT9, ISOC1, PGM1, TSLIG1,
CCSER2, BACH2, TROAP, RCAN3, TMEM216, SLC25A17, ARID5B, NDUFA10, PTK7, COL5A3, BSCL2, NAA50, SPATA3, MPHOSPH10, TRAPPC8, HSP90B1, MSH6, RALGAPB, DSTN, ACACB, TBX10, MFAP3L, UCHL1, TXNRD1, LRP11,
KRT222, BTD, TIMM29, C22orf23, TAF13, SYT8, DRC2, CEP164, ALKBH2, TRAPPC5, CHODL, RHOQ, CAPN2, GFER, REPS1, COX6B1, GPR176, NUDT15, ABHD12, IFT74, GRB2, BIVM, ACTN2, RERE, HELT,
ANKRD55, SEC24C, CNGB3, F9, UBA1, ALOX12B, CCDC47, TMEM114, BMP2, RGS9BP, ITGA11, MPND, AGTR2, NANOS2, KCTD20, RHBDF1, SOD1, CEP68, SCGN, CTTN, USP5, DECR2, MICB, PIK3AP1, FDPS,
FAAP20, PRPF3, LMBRD2, PDE3B, CLTB, SLC26A1, HOXA3, VEGFB, BCAP31, NDUFS8, CEPT1, AASDHPPT, DPYSL5, SGCZ, ATP2C2, PTPRT, ODAD3, FAM170A, LIMS1, CCAR1, GTF2B, ESD, CLINT1, SLC22A13, NCOA4,
HDAC6, CCDC177, KXD1, EPPIN, UTP3, F7, CLASP1, TBC1D19, MGA, RGN, EIF2S2, GCNT3, TAFAZZIN, GPAT4, ENDOG, ZNF3, SLC6A16, FAM209B, GFRA3, NFS1, TMEM74, SLC8B1, RACK1, PRDX6, METTL27,
SGPP1, ZNF76, TDRP, HOXC6, DCAF4, XKR5, NYAP1, FAM170B, BMPER, UNCX, ELF4, CHST14, BLOC1S4, ATP6V1H, BACE1, JAK1, CD3E, DISP2, DBNL, SCRG1, HDAC2, THOC2, COL8A1, ARF4, BMP5,
ABCC9, ALOX5, ZBBX, ATP6AP2, TRAF3IP3, LIG3, MSRB3, TFE3, CRMP1, ZNF208, AGPAT4, SCRN3, UBE2N, LOC101929469, TM7SF2, DGKQ, LRIF1, PTAFR, CDKN2D, PDE7A, RPS2, SUOX, SLC12A7, STOML3, SGO2,
CRKL, SPOPL, EMC6, ATP9A, IFT54, SMPD1, RUVBL1, AURKA, MTBP, HARS1, COPS5, AHNAK, BPNT2, RNASEH2B, ZC3H6, AP3B1, SFMBT2, KLC4, MEP1B, RECQL5, CDADC1, PAFAH1B3, VPS72, FAM217B, TIMM22,
IHO1, BBX, CRADD, TRAPPC1, PDCL3, CACYBP, ALG2, SMYD3, M6PR, MGRN1, PLD5, TAF11, COL4A6, RERG, CCDC180, CCER1, FAM120A, MSL1, CUL9, FGF20, GPX1, CS, STARD13, VAT1, METTL18,
ACACA, CC2D1B, GHR, ZNF32, PLPP4, NDUFA6, ABCC5, GNAI3, GRK2, TMX4, MPHOSPH8, CDKN2B, AARS1, ZNF354B, KIF26A, CAPN1, ENKUR, ELF3, STK32A, RPS28, GEMIN5, CCT3, STAT3, SLC17A4, TRPC7,
FLT3LG, AICDA, CCDC154, TTC39B, LRRC14B, ETV3, EEF1AKMT1, SRR, TM2D2, TSHB, RPS19, TSSC4, ZNF773, CERS3, ATP13A2, SEC24A, QRFPR, ST8SIA4, DONSON, ESPL1, RUFY2, RNF38, VPS26C, AKNA, GPR75,
HPCAL1, MDGA1, IGFBP3, NOP53, ANO6, C1orf52, DNAI2, MARCHF8, UBAP1, GLYR1, DNMT3B, LOC100129361, STC1, TIMD4, TXLNA, MIP, SHISAL2B, ASAH1, SLC25A18, LPIN1, PAN2, FOXI1, WDR27, CYTH3, ZFP1,
MTHFD2L, PIK3R5, CANT1, SAMD10, NOX1, BECN1, TYK2, SLC39A6, AHCTF1, ABCA7, INTU, MET, BAZ2B, ALDH1B1, PSMC6, UBE2G2, DTNBP1, BTG4, HOXA4, FUT4, IRF1, PLSCR4, SYNJ2BP, TOMM22, EIF4EBP3,
SMAD2, IZUMO1, PRR32, EDIL3, PTPRA, PPIP5K2, SLC6A2, BRDT, SPOCK2, PTPN9, CYP17A1, CD109, KAT8, LASP1, GPX3, MLANA, RNF103, VAPB, FABP5, STAT2, FOXO4, DFFA, NFKB1, CEP126, TOR1AIP1,
GPR62, MAP4K5, CD80, MAEA, SNX14, HSPB8, NRF1, LDHD, INTS11, RBM19, USP8, BTBD9

Low expression (605):
INCA1, POLR1G, TAF3, TRMT10C, ISCA1, MSX2, MED13L, MRPL36, BORCS7, MLYCD, STIM1, SEC14L2, RNF180, UPB1, G6PC1, CCDC198, ASPH, PADI6, SYS1, BLOC1S3, SRRT, CTSA, WDR26, BLNK, CLIC3,
ZNF169, APIP, FAM167B, KCNK10, CCDC158, RCE1, ZNF473, RHOU, RMND1, KRT13, IKBIP, DCAKD, AZGP1, UPP2, CCDC110, ZCCHC9, RIOK2, TMEM168, SACK1G, ECHDC1, STAMBP, PLCL2, VCF1, LEMD2, INTS4,
NONO, AIRIM, TMEM174, SPRED1, ARFGAP1, S100A1, CORT, GNL3, FBXL20, MMADHC, RRP7A, LTV1, TMEM71, UBL7, TEX13A, LIPN, CALHM2, UBE2I, AASDH, HRAS, FTSJ1, LTB4R, MPRIP, EIF4E3, IP6K3,
POGLUT2, CD86, FAM171A2, CAND2, NXT1, PROM2, COG2, DARS2, CDK12, ISG20, UBP1, TMC8, GLI1, TTC21A, DNASE2B, KIAA1191, SH3BP2, MRPL30, ZNF275, ABRA, ING2, CORO1B, FBLIM1, C9orf78, GYPC,
MMP12, MEF2D, MED27, CTDSPL2, SCLY, CXXC1, AEBP2, SNRNP70, MCCC2, COMMD3, PRR14L, KMT5B, BRK1, IQGAP3, ICAM4, F3, PHLDA1, DENND1C, C1RL, ANXA13, TEX35, EPHA5, RBM12, MED13, TMEM161B,
CDHR5, ZFYVE1, SS18L2, ZNF287, TAS2R14, TERT, SH3GL2, FAM110B, CLSPN, SIRPB1, SERPINA6, CWC27, ETV2, PLEKHF1, C17orf58, PPL, ITGAV, ACP2, MRPL16, DNAJB11, YIPF5, ZNF14, ALG8, FCRLA, MCOLN2,
C15orf40, FLCN, PROKR1, CTC1, LMCD1, AVEN, MCM5, WDR37, YPEL2, TRIR, XCR1, NUDC, MIF4GD, FAM32A, VPS37D, GRAMD1A, DHX34, C6orf47, MCPH1, GAL3ST1, VSIG4, CIRBP, FOXJ3, ZNF143, TEX47,
ENAM, DYNC2LI1, TAF4, WIPF1, SDS, PTPRN2, JADE1, DHX32, ZFP36, GPR34, MUC20, MATR3, AJUBA, COPE, KY, SULT1B1, CRIP3, MDFI, CREB3, FAT4, CLK4, BRIX1, SUZ12, XXYLT1, BANK1,
EBI3, OXSM, PHAF1, RAB17, SORCS2, UNKL, NARF, RAP2A, SELENOS, CBX2, WDR43, SAR1A, XAB2, CLRN1, CAAP1, SH3RF2, AMACR, C6orf62, BSPRY, PRPF19, GGA1, NECAP1, NPL, RASGEF1B, PLA2G2E,
ALKBH8, GAST, OR10V1, RAD51B, TBC1D16, RNASE12, FBXO43, OR4B1, GABRA5, TGM4, CUL3, CD7, UBE2M, ZFP28, NUP42, BZW1, TRIM45, GGT7, KBTBD4, NCEH1, TXNL4A, TMEM209, SULT1C2, NANP, RRH,
MRPS16, EIF2AK3, ELMOD2, XPO1, KLHL40, ZNF518B, IDO2, ATP6V0D1, CFAP95, ZNF436, XRCC6, MTFR1L, DGAT1, PLCH2, ANXA10, NCBP3, HAUS5, IL1RAP, PRKRIP1, PEX3, POLE3, PHF14, TRIT1, CTSF, MTA2,
AADAT, ARFGAP3, WDR48, BCO1, ZGRF1, TIA1, ALOX5AP, ACSS1, MADD, ELL, PDC, PTP4A1, NUDT3, MAPK7, ZAP70, BHLHA15, LMBR1, BLK, NOP16, CORO1A, IFFO2, CDX1, PDE4DIP, FKBP1A, COTL1,
MTG2, MAF1, CCDC22, ORC1, SFI1, ANKRD40, DISC1, FAHD1, ZFAND6, CWC15, POLE2, MICAL2, ABRAXAS1, WIPI1, PPP6R1, ACOT2, EDC4, LPO, NOL11, SMPD4, B3GAT1, CNIH4, TLCD4, FCAMR, OCEL1,
ASPNAT, PALM, EPS8L2, LRRC2, COA5, SLC16A9, KRIT1, GSK3B, PHTF2, R3HDM2, HSD3B2, LILRA5, RPS14, PUM3, JPH2, NOL4L, SMPD2, EDF1, EFHB, DMRT1, FBH1, KCNJ6, HGFAC, CARS1, MED22,
CHPF2, ARAF, FMO2, FAM20B, KRT80, EMC3, RIN1, TM9SF1, CHAF1A, AKAP10, KLF3, JDP2, SLC39A13, CGRRF1, POLR2H, SHKBP1, LPXN, HAUS7, GNL1, BNIP2, TMT1B, ZGPAT, NOX4, IL23A, ALDH3A2,
ZC3H12A, MTX1, TIMMDC1, NOC2L, BOD1, SIMC1, SMTNL1, TRAPPC14, TMEM108, MFGE8, ID2, NLRP6, TAOK1, FBXO21, CXCL17, ZSWIM5, SSTR4, CDC42EP1, HYAL1, RITA1, ROBO4, SIRT7, INO80, FGB, FGA,
GSTM5, DGAT2, NLE1, RSPH6A, TPK1, BTBD6, ST6GAL2, RPE, CTU1, RNFT1, CPT1B, XRCC1, MPG, ADRA2C, CR2, CIMAP2, ATP6V1E1, ANKK1, KCNK5, CD63, PM20D1, GFOD1, BMP6, MIOX, GAPVD1,
VPS9D1, TMEM116, C11orf96, PLSCR3, SPATA6, OR1B1, BROX, GATD1, WDR62, SLC3A1, SIGLECL1, BORA, MRPL18, PRR12, APOC4, BMP15, PPP4R4, MAU2, ST18, POFUT3, LRRC3B, TDRD3, B9D2, VMAC, CIZ1,
CCDC148, C3orf70, TUBG2, TMEM86B, GTF2H1, KRT5, NFE2, CRYBG1, CNTF, LOXL3, CYB5D2, FUCA1, VMO1, NABP2, UCHL3, CDK5R2, ATP5PD, TOGARAM2, ITGB7, AFG2A, NOL9, TRIM32, RNF122, KCNU1, SSR3,
ENG, ABCE1, FOXD2, SETX, GABRB2, SDHC, TUFT1, HOMER2, RELCH, NRAP, CRISPLD1, UBE2H, NMT2, MOCS3, TM4SF5, COQ10B, PIWIL1, IGF2BP1, KCNC1, GATA5, PLEC, PER1, TAL2, FGG, USP20,
TRAFD1, ATAT1, NAV2, HNRNPLL, HSF5, FANCD2, UBN1, NFX1, KIF6, CPN1, RNF145, CHTF8, FERD3L, SUGCT, FCN1, DLG4, COASY, RPL13, MTMR4, PLA2G4E, PCNX1, HMG20A, AHR, AVPI1, SETD3,
ELFN2, BRIP1, DDI2, METTL1, IDNK, PANK1, CKAP5, CD247, TRIM17, CDC23, METTL25B, MTARC1, DDX21, RPA3, MESP1, PACRGL, GALNT2, ANAPC1, ALAS1, RRS1, GRIA3, CDK19, ARHGAP45, USP37, IRF2BP1,
SASS6, TTN, EIF3M, SALL1, CHAC2, SHMT1, CGAS, SYTL4, CNPY3, FZD1, MTIF2, EDAR, EIF3L, RGS8, TDRD5, MICOS13, HEATR1, PHYHIPL, TUBGCP5, ZC3H18, LYRM2, GIT2, CD40, NEK2, HOXB1,
CENPB, IL2RA, PSAP, MAT2A, RPAIN, FANCE, RASL10A, OLR1, CCDC157, PABIR1, CCDC9, FBXO32, NHERF1, INTS6, AK1, USP2, ST6GALNAC1, RILPL2, GSDMD, GJA3, TSPAN5, ACOXL, SLC26A4, VAMP7, ARHGAP24,
YBX3, CHDH, SH3D19, LRRC45, GNB1

Gene set: Dorsal motor nucleus of the vagus nerve
